Organism: Homo sapiens
Source: miEAA, NPInter mature

microRNAs (72):
- hsa-miR-10b-3p
- hsa-miR-1208
- hsa-miR-1251-5p
- hsa-miR-129-2-3p
- hsa-miR-1305
- hsa-miR-130a-3p
- hsa-miR-130b-3p
- hsa-miR-141-3p
- hsa-miR-143-3p
- hsa-miR-144-3p
- hsa-miR-147b-3p
- hsa-miR-148a-3p
- hsa-miR-155-3p
- hsa-miR-1910-5p
- hsa-miR-19a-3p
- hsa-miR-19b-1-5p
- hsa-miR-19b-2-5p
- hsa-miR-200a-3p
- hsa-miR-200a-5p
- hsa-miR-218-1-3p
- hsa-miR-22-3p
- hsa-miR-23a-3p
- hsa-miR-23b-3p
- hsa-miR-25-3p
- hsa-miR-299-3p
- hsa-miR-29b-2-5p
- hsa-miR-301a-3p
- hsa-miR-301b-3p
- hsa-miR-3074-3p
- hsa-miR-3123
- hsa-miR-3140-3p
- hsa-miR-3163
- hsa-miR-32-3p
- hsa-miR-324-3p
- hsa-miR-340-3p
- hsa-miR-361-3p
- hsa-miR-363-3p
- hsa-miR-363-5p
- hsa-miR-3666
- hsa-miR-367-3p
- hsa-miR-374a-3p
- hsa-miR-376a-3p
- hsa-miR-376a-5p
- hsa-miR-376b-3p
- hsa-miR-384
- hsa-miR-410-3p
- hsa-miR-425-5p
- hsa-miR-4295
- hsa-miR-4305
- hsa-miR-4325
- hsa-miR-4326
- hsa-miR-433-3p
- hsa-miR-450b-3p
- hsa-miR-454-3p
- hsa-miR-455-3p
- hsa-miR-501-3p
- hsa-miR-507
- hsa-miR-513b-5p
- hsa-miR-548n
- hsa-miR-548t-5p
- hsa-miR-557
- hsa-miR-561-3p
- hsa-miR-582-3p
- hsa-miR-607
- hsa-miR-744-3p
- hsa-miR-873-5p
- hsa-miR-877-3p
- hsa-miR-9-5p
- hsa-miR-922
- hsa-miR-92a-1-5p
- hsa-miR-92b-3p
- hsa-miR-944

microRNA set: SLC25A3
